# HOXA5 (homeobox A5)

Organism: Homo sapiens
Source: ChEA3 tissue library, pancreas
Content: genes co-expressed with the factor in samples of this tissue

Co-expressed genes (300):
HOXA4, SLC17A8, IGFBP2, HOXA1, HOXA3, LRAT, CYP26B1, CFAP77, DRC1, ANKRD66, C1QL2, UBD, CBLIF, FRZB, CLIC5, MAP3K19, SAT1, CLIC6, HOXB1, GFRA1, CRISPLD1, OR2I1, HS6ST2, HOXD1, BMP3,
FOXJ1, CD177, SOX21, AKAP14, CFAP126, MOXD1, GSTA3, NR2F6, CIMIP2B, GPC4, HOXD4, IGF2, SOX2, MSI1, AC009336.19, NEFL, MARCKS, TLCD4, BCAM, CIMAP3, PRM1, ARHGAP42P2, TEX26, TFPI2, RARB,
HOXC4, LRRC73, SOX3, PDE11A, HOXA2, DBX1, SERPINF1, SYNPR, CPZ, C2orf69P3, WFDC2, HABP2, PCDH19, CST5, CTD-2313D3.1, HOXD3, WDR38, VIPR2, IGDCC3, HES1, F8A2, SLC15A2, MAF, GLB1, RAP2C,
SPAG6, HES5, DMRT3, ETS2, ABHD17AP6, GRIN3B, CTXN1, GATA4, AC138647.1, IER5L, ZIC1, HOXC5, HNRNPA0, DAW1, B4GALT1, AGR3, NEUROD4, SPMIP6, GDF15, KRT8P36, WEE1, FTH1P19, UNCX, CFAP52, NRARP,
ISX, GDF3, PRR5-ARHGAP8, FIGNL2, ZFP36L2, GALM, NRXN3, CNGA4, SALL1, AC234582.2, DSC2, RBM46, GPM6B, FAM181A, CASK, TEKT2, NPY5R, MKRN4P, AC115115.4, RHOU, SLC26A3, CFAP100, ZNF474, DNM1P50, IL23A,
FZD2, FOXB1, ECE1, DSG2, CFAP90, RBPMS, CADM4, CDS1, PHLPP1, TMEM47, PRMT2IP, LL22NC03-24A12.9, SVIL2P, RND2, SHROOM2, IRF2BPL, SERTAD2, AMBP, DCAF12L1, VANGL2, LIFR, DYNLT5, NUAK2, HOXB2, TGFB2,
NUS1P1, LKAAEAR1, BNIP5, PLCL1, AC104131.1, RNF122, POU3F2, SLITRK2, RP11-364B14.3, SLC35A2, CLDN4, ELAVL3, PPP1R3B, RP11-757F18.3, NHLH1, CKAP4, HSPA2, TUBB2B, ARSLP1, ZFP36L1, YY1, OR5AW1P, TRNP1, NSUN7, RP5-961K14.1,
CFAP276, NHS, AUTS2, CCDC170, ITM2A, RIPK4, CRABP2, DIO1, RP11-104C4.4, NHLRC4, PRRG1, CH17-478G19.2, MEX3D, ANKRD53, FREM2, MID1IP1, WNT3, PMAIP1, AC096582.8, ZNF703, CFAP45, RPL7AP10, TRIM36, SP8, FMR1,
TCN2, SBK1, TDG, SPINT1, USP44, DPP6, STOML3, FSTL1, POU3F4, DPYSL5, FXNP1, PLPPR3, PRKG2, TEKT3, SPINT2, ADNP, RIMS4, PLTP, RP11-39C10.1, ARMC3, HNRNPA1P26, RP11-613H2.2, ZNF736P1Y, MTND5P29, RP6-22P16.1,
RP11-561N12.2, RAD1P2, CDR1, TMEM178A, GALNT16, FAM171A2, FOXA1, RP11-359H18.2, PHF21B, QSOX1, SALL3, ZNF849P, ZNF733P, RBM20, BNIP3P8, AC011043.2, AC011841.1, FIGN, KRTAP1-3, ST13P18, PDGFA, RP11-608O8.2, KRT8, CDKN2B, HSPB8,
ST13P3, ST13P5, TMEM200C, ZNF680P1, RP11-340I6.5, AC078899.3, NHSL3, EDA, NAP1L1P2, HNRNPA1P23, HMGB3P14, RP4-791C19.1, CCNL2P1, ZBBX, ZNF519P3, ATF3, NDUFAF4P2, HNRNPA1P28, UBE2H, ZNF723, RP11-160A9.3, GOLGA2P10, P2RX4, TUBB4BP7, FRMD5,
RP11-347H15.2, AC004938.5, PPP6R2P1, HRC, KCNJ4, FUCA1P1, ENO4, SHCBP1L, RPRML, TPT1P11, TRAV18, BAALC, FAM216B, RP11-345I18.4, AC073055.2, KBTBD11, POU3F3, MPPED1, ARID3A, OTUD1, ZNF92P2, WIF1, HSP90B3P, ADGRA3, MTND5P21
